Gene list: Observation of Neuromuscular Block
Species: Homo sapiens
Database: Enrichr library DisGeNET
Set type: genes associated with a disease
Resource: https://www.disgenet.org

Genes (19):
- ADRB3 (adrenoceptor beta 3)
- ATP2A1 (ATPase sarcoplasmic/endoplasmic reticulum Ca2+ transporting 1)
- AXL (AXL receptor tyrosine kinase)
- CD59 (CD59 molecule (CD59 blood group))
- CLCN1 (chloride voltage-gated channel 1)
- CRH (corticotropin releasing hormone)
- DNAH8 (dynein axonemal heavy chain 8)
- EDNRA (endothelin receptor type A)
- HSPB6 (heat shock protein family B (small) member 6)
- IAPP (islet amyloid polypeptide)
- MSR1 (macrophage scavenger receptor 1)
- PLN (phospholamban)
- PPP1R12A (protein phosphatase 1 regulatory subunit 12A)
- RGS2 (regulator of G protein signaling 2)
- RNF111 (ring finger protein 111)
- SLN (sarcolipin)
- TNNI3 (troponin I3, cardiac type)
- TPM1 (tropomyosin 1)
- VIP (vasoactive intestinal peptide)
